# thiosulfate transmembrane transporter activity

Organism: Arabidopsis thaliana
Source: Gene Ontology annotations
Aspect: molecular function
Evidence codes: IBA biological aspect of ancestor

Enables the transfer of thiosulfate ions, HS2O3(1-), from one side of a membrane to the other.

Genes annotated directly (3):
- DIC2 (dicarboxylate carrier 2): enables, IBA
- DIC3 (dicarboxylate carrier 3): enables, IBA
- UCP5 (uncoupling protein 5): enables, IBA

Identifier: GO:0015117
Synonyms: thiosulphate transporter activity
Parent terms: is a sulfur compound transmembrane transporter activity
